# mRNA export from nucleus (GO:0006406)

Organism: Saccharomyces cerevisiae
Source: YeastEnrichr library GO Biological Process 2018
Set type: genes annotated to a Gene Ontology biological process

Genes (66):
- ASM4 (FG-nucleoporin ASM4)
- CRM1 (exportin CRM1)
- CSL4 (exosome non-catalytic core subunit CSL4)
- DBP5 (ATP-dependent RNA helicase DBP5)
- DIS3 (exosome catalytic subunit DIS3)
- ENP1 (snoRNA-binding rRNA-processing protein ENP1)
- GBP2 (single-stranded telomeric DNA-binding/mRNA-binding protein)
- GFD1 (Gfd1p)
- GLE1 (nucleoporin GLE1)
- GLE2 (RNA export factor GLE2)
- HMT1 (protein-arginine omega-N methyltransferase HMT1)
- HPR1 (Hpr1p)
- HRB1 (mRNA-binding protein)
- IST3 (U2 snRNP complex subunit IST3)
- MFT1 (Mft1p)
- MIP6 (Mip6p)
- MLP1 (Mlp1p)
- MLP2 (Mlp2p)
- MTR2 (Mtr2p)
- MTR4 (ATP-dependent RNA helicase MTR4)
- NAB2 (mRNA-binding protein NAB2)
- NEW1 (New1p)
- NIC96 (linker nucleoporin NIC96)
- NPL3 (mRNA-binding protein NPL3)
- NSP1 (FG-nucleoporin NSP1)
- NUP1 (FG-nucleoporin NUP1)
- NUP100 (FG-nucleoporin NUP100)
- NUP116 (FG-nucleoporin NUP116)
- NUP120 (Nup120p)
- NUP133 (Nup133p)
- NUP145 (nucleocytoplasmic transporter NUP145)
- NUP159 (FG-nucleoporin NUP159)
- NUP188 (Nup188p)
- NUP2 (nucleoporin NUP2)
- NUP42 (FG-nucleoporin NUP42)
- NUP49 (FG-nucleoporin NUP49)
- NUP60 (FG-nucleoporin NUP60)
- NUP82 (linker nucleoporin NUP82)
- NUP84 (Nup84p)
- NUP85 (Nup85p)
- PIN4 (Pin4p)
- PML1 (Pml1p)
- PSE1 (importin PSE1)
- RPB4 (DNA-directed RNA polymerase II subunit RPB4)
- RRP43 (exosome non-catalytic core subunit RRP43)
- RSP5 (NEDD4 family E3 ubiquitin-protein ligase)
- SAC3 (Sac3p)
- SEM1 (proteasome regulatory particle lid subunit SEM1)
- SGF73 (deubiquitination module subunit SGF73)
- SPN1 (transcription factor SPN1)
- SPT6 (chromatin-remodeling histone chaperone SPT6)
- SRM1 (Ran guanyl-nucleotide exchange factor)
- SSL2 (TFIIH/NER complex ATPase/helicase subunit SSL2)
- STO1 (Sto1p)
- SUB2 (ATP-dependent RNA helicase SUB2)
- SUS1 (Sus1p)
- SXM1 (Sxm1p)
- TEX1 (Tex1p)
- THO1 (Tho1p)
- THO2 (Tho2p)
- THP1 (Thp1p)
- THP2 (Thp2p)
- YJR084W (uncharacterized protein)
- YRA1 (RNA-binding protein YRA1)
- YRA2 (Yra2p)
- ZDS1 (Zds1p)
